Organism: Rattus norvegicus
Source: Gene Ontology annotations
Aspect: biological process
Evidence codes: IEA electronic annotation; ISO sequence orthology

Genes annotated directly (3):
- Pdxkl1 (pyridoxal kinase like 1): involved in, IEA; ISO
- Pnpo (pyridoxamine 5'-phosphate oxidase): involved in, IEA; ISO
- Pdxk (pyridoxal kinase): involved in, IEA; ISO

Further genes annotated to more specific terms (2):
- Alpl (alkaline phosphatase, biomineralization associated)
- Pdxp (pyridoxal phosphatase)

GO term: vitamin B6 metabolic process
The chemical reactions and pathways involving any of the vitamin B6 compounds: pyridoxal, pyridoxamine and pyridoxine and the active form, pyridoxal phosphate.
Identifier: GO:0042816
Synonyms: vitamin B6 metabolism
Parent terms: is a vitamin metabolic process; is a pyridine-containing compound metabolic process
Child terms with annotated genes: pyridoxine metabolic process (1); vitamin B6 biosynthetic process (3); vitamin B6 catabolic process (1); pyridoxal 5'-phosphate metabolic process (5)
